Organism: Homo sapiens
Source: Alliance of Genome Resources disease annotations
Evidence codes: IAGP association of genotype and phenotype

Associated genes (1):
- AARS1 (alanyl-tRNA synthetase 1): implicated, IAGP

Disease: developmental and epileptic encephalopathy 29
A developmental and epileptic encephalopathy characterized by onset in the first months of life of refractory myoclonic seizures, poor overall growth, congenital microcephaly with cerebral atrophy and impaired myelination on brain imaging, spasticity with abnormal movements, peripheral neuropathy, and poor visual fixation that has material basis in homozygous or compound heterozygous mutation in the AARS1 gene on chromosome 16q22.
Identifier: DOID:0080451
Synonyms: DEE29; early infantile epileptic encephalopathy 29; EIEE29
Parent terms: is a early infantile epileptic encephalopathy; is a autosomal recessive disease; is a developmental and epileptic encephalopathy
